breast cancer cell
Rattus norvegicus, TISSUES (Jensen lab), knowledge channel; confidence from 1 to 5

Breast cancer is an uncontrolled growth of malignant breast tissue. Most breast cancers begin in the milk ducts: these are called intraductal cancers. A few, like lobular cancer, start in the milk sacs or lobes.

Identifier: BTO:0000150
Parent terms: is a adenocarcinoma cell
Aspect: BrendaTissueOBO

Genes annotated directly (3):
- Cdh1 (cadherin 1): confidence 4, UniProtKB-RC
- Tpsab1 (tryptase alpha/beta 1): confidence 4, UniProtKB-RC
- Wfdc18 (WAP four-disulfide core domain 18): confidence 4, UniProtKB-RC
